viable (part 11 of 28)
Candida albicans SC5314, Candida Genome Database phenotype annotations

The ability to grow under standard growth conditions. For S. cerevisiae, this means that visible colonies are formed from single cells on complete glucose medium (YPD) plates at 30 deg C under normal atmospheric conditions.

Identifier: APO:0000113
Parent terms: is a essentiality
Child terms with annotated genes: viable (caspofungin) (8); viable (L-lysine) (1); viable (fluconazole) (1); viable (adenine) (1)
Aspect: observable

Genes whose perturbation gives this phenotype, continued:
- CIS302: null, haploid, large-scale survey, synthetic complete medium (SDC), 30 deg PMID:30377286
- PEL1: null, heterozygous diploid, large-scale survey PMID:17604452
- CAALFM_C110850WA: null, haploid, large-scale survey, synthetic complete medium (SDC), 30 deg PMID:30377286
- CAALFM_C502310CA: null, haploid, large-scale survey, synthetic complete medium (SDC), 30 deg PMID:30377286
- PEX6: null, heterozygous diploid, large-scale survey PMID:17604452; null, haploid, large-scale survey, synthetic complete medium (SDC), 30 deg PMID:30377286
- HMX1 (Hmx1p): null, homozygous diploid, classical genetics PMID:21414038; null, haploid, large-scale survey, synthetic complete medium (SDC), 30 deg PMID:30377286; null, homozygous diploid, classical genetics PMID:14615478
- UME7: null, haploid, large-scale survey, synthetic complete medium (SDC), 30 deg PMID:30377286; null, homozygous diploid, systematic mutation set PMID:15964282; null, homozygous diploid, systematic mutation set PMID:19463063
- CAALFM_CR05580CA: null, haploid, large-scale survey, synthetic complete medium (SDC), 30 deg PMID:30377286
- MCU1: null, homozygous diploid, classical genetics PMID:25626172; null, haploid, large-scale survey, synthetic complete medium (SDC), 30 deg PMID:30377286
- CAALFM_C602410WA: null, haploid, large-scale survey, synthetic complete medium (SDC), 30 deg PMID:30377286
- CAALFM_C102500WA: null, heterozygous diploid, large-scale survey PMID:17604452; null, haploid, large-scale survey, synthetic complete medium (SDC), 30 deg PMID:30377286
- CTF1: null, homozygous diploid, classical genetics PMID:18451058; null, homozygous diploid, classical genetics PMID:19700635; repressible, homozygous diploid, large-scale survey, under repressive conditions PMID:34764269; 1 more
- PRP4: null, heterozygous diploid, large-scale survey PMID:17604452; repressible, heterozygous diploid, large-scale survey PMID:38980041
- HGT17: null, heterozygous diploid, large-scale survey PMID:17604452; null, haploid, large-scale survey, synthetic complete medium (SDC), 30 deg PMID:30377286
- CAALFM_C704120WA: null, haploid, large-scale survey, synthetic complete medium (SDC), 30 deg PMID:30377286
- CAALFM_C502990WA: null, heterozygous diploid, large-scale survey PMID:17604452; null, haploid, large-scale survey, synthetic complete medium (SDC), 30 deg PMID:30377286
- RUT1: null, haploid, large-scale survey, synthetic complete medium (SDC), 30 deg PMID:30377286; null, heterozygous diploid, large-scale survey PMID:17604452
- VPS51: null, homozygous diploid, classical genetics PMID:19700637; null, homozygous diploid, classical genetics PMID:24363364; null, haploid, large-scale survey, synthetic complete medium (SDC), 30 deg PMID:30377286; 1 more
- MCR1: null, haploid, large-scale survey, synthetic complete medium (SDC), 30 deg PMID:30377286; null, heterozygous diploid, large-scale survey PMID:17604452
- CAALFM_CR05200CA: null, haploid, large-scale survey, synthetic complete medium (SDC), 30 deg PMID:30377286
- CAALFM_C700840CA (tyrosine/serine/threonine protein phosphatase): null, haploid, large-scale survey, synthetic complete medium (SDC), 30 deg PMID:30377286; null, homozygous diploid, classical genetics PMID:18708562; null, heterozygous diploid, large-scale survey PMID:17604452; 1 more
- PXA2: null, heterozygous diploid, large-scale survey PMID:17604452; null, haploid, large-scale survey, synthetic complete medium (SDC), 30 deg PMID:30377286; repressible, homozygous diploid, large-scale survey, under repressive conditions PMID:34764269
- CAALFM_C603570WA: null, haploid, large-scale survey, synthetic complete medium (SDC), 30 deg PMID:30377286
- C1_12890W_A: null, heterozygous diploid, large-scale survey PMID:17604452
- RAM2: null, heterozygous diploid, classical genetics PMID:16607011; null, heterozygous diploid, large-scale survey PMID:17604452
- NPT1: null, haploid, large-scale survey, synthetic complete medium (SDC), 30 deg PMID:30377286; null, heterozygous diploid, large-scale survey PMID:17604452
- BIO3: null, haploid, large-scale survey, synthetic complete medium (SDC), 30 deg PMID:30377286
- CAALFM_C400640WA: null, haploid, large-scale survey, synthetic complete medium (SDC), 30 deg PMID:30377286
- CAALFM_C111600WA: null, heterozygous diploid, large-scale survey PMID:17604452; null, haploid, large-scale survey, synthetic complete medium (SDC), 30 deg PMID:30377286
- CAALFM_C403710CA: null, haploid, large-scale survey, synthetic complete medium (SDC), 30 deg PMID:30377286; repressible, homozygous diploid, large-scale survey, under repressive conditions PMID:34764269; null, heterozygous diploid, large-scale survey PMID:17604452
- PDE2: null, heterozygous diploid, large-scale survey PMID:17604452; null, homozygous diploid, classical genetics PMID:14523128; null, heterozygous diploid, classical genetics, heterozygous deletion or transposon insertion PMID:12773383; 4 more
- SUL2: null, haploid, large-scale survey, synthetic complete medium (SDC), 30 deg PMID:30377286; null, heterozygous diploid, large-scale survey PMID:17604452
- CDC7: null, heterozygous diploid, large-scale survey PMID:17604452
- ERG7: null, heterozygous diploid, large-scale survey PMID:17604452
- ADE13: null, heterozygous diploid, large-scale survey PMID:17604452
- CAALFM_C102240WA: null, heterozygous diploid, large-scale survey PMID:17604452
- DBP3: null, heterozygous diploid, large-scale survey PMID:17604452; null, haploid, large-scale survey, synthetic complete medium (SDC), 30 deg PMID:30377286
- CAALFM_C109070WA: null, heterozygous diploid, large-scale survey; null, haploid, large-scale survey, synthetic complete medium (SDC), 30 deg PMID:30377286
- COX4: null, haploid, large-scale survey, synthetic complete medium (SDC), 30 deg PMID:30377286; repressible, homozygous diploid, large-scale survey, under repressive conditions PMID:34764269; null, homozygous diploid, systematic mutation set PMID:20543849
- SYF1: repressible, heterozygous diploid, large-scale survey PMID:38980041; null, heterozygous diploid, large-scale survey PMID:17604452
- TNA1: null, haploid, large-scale survey, synthetic complete medium (SDC), 30 deg PMID:30377286
- CAALFM_C102000WA: null, haploid, large-scale survey, synthetic complete medium (SDC), 30 deg PMID:30377286
- RBR2: repressible, homozygous diploid, large-scale survey, under repressive conditions PMID:34764269; null, haploid, large-scale survey, synthetic complete medium (SDC), 30 deg PMID:30377286; null, homozygous diploid, classical genetics PMID:17873081
- SGS1: repressible, homozygous diploid, large-scale survey, under repressive conditions PMID:34764269; null, haploid, large-scale survey, synthetic complete medium (SDC), 30 deg PMID:30377286; null, heterozygous diploid, large-scale survey; 2 more
- NDU1: null, haploid, large-scale survey, synthetic complete medium (SDC), 30 deg PMID:30377286; null, homozygous diploid, systematic mutation set PMID:20543849; null, homozygous diploid, classical genetics PMID:33720927
- CAALFM_C107100CA: null, homozygous diploid, systematic mutation set PMID:14663094; null, haploid, large-scale survey, synthetic complete medium (SDC), 30 deg PMID:30377286
- ARO9: repressible, homozygous diploid, large-scale survey, under repressive conditions PMID:34764269; null, haploid, large-scale survey, synthetic complete medium (SDC), 30 deg PMID:30377286; null, heterozygous diploid, large-scale survey PMID:17604452; 1 more
- CAALFM_C114530WA: null, haploid, large-scale survey, synthetic complete medium (SDC), 30 deg PMID:30377286
- SOU1: null, haploid, large-scale survey, synthetic complete medium (SDC), 30 deg PMID:30377286; null, heterozygous diploid, large-scale survey PMID:17604452; null, homozygous diploid, classical genetics PMID:12940995
- PRY1: null, haploid, large-scale survey, synthetic complete medium (SDC), 30 deg PMID:30377286; null, heterozygous diploid, large-scale survey PMID:17604452; null, homozygous diploid, systematic mutation set PMID:20543849
- RTT102: null, haploid, large-scale survey, synthetic complete medium (SDC), 30 deg PMID:30377286; repressible, homozygous diploid, large-scale survey, under repressive conditions PMID:34764269
- CAS1: null, homozygous diploid, classical genetics PMID:19463063; null, homozygous diploid, classical genetics PMID:16552442; null, homozygous diploid, systematic mutation set PMID:15964282; 2 more
- CAALFM_CR00010CA: null, haploid, large-scale survey, synthetic complete medium (SDC), 30 deg PMID:30377286
- TCC1: repressible, homozygous diploid, large-scale survey, under repressive conditions PMID:34764269; null, haploid, large-scale survey, synthetic complete medium (SDC), 30 deg PMID:30377286; null, homozygous diploid, classical genetics PMID:16998076
- RPS30: null, haploid, large-scale survey, synthetic complete medium (SDC), 30 deg PMID:30377286
- CAALFM_C112940CA: null, haploid, large-scale survey, synthetic complete medium (SDC), 30 deg PMID:30377286
- SBP1: null, haploid, large-scale survey, synthetic complete medium (SDC), 30 deg PMID:30377286
- RAD57: null, heterozygous diploid, classical genetics PMID:16607011; null, haploid, large-scale survey, synthetic complete medium (SDC), 30 deg PMID:30377286
- RAD3: null, heterozygous diploid, large-scale survey PMID:17604452
- CAALFM_C110110WA: null, haploid, large-scale survey, synthetic complete medium (SDC), 30 deg PMID:30377286
- FBA1: null, heterozygous diploid, large-scale survey PMID:17604452
- STP4: null, homozygous diploid, systematic mutation set PMID:15964282; null, haploid, large-scale survey, synthetic complete medium (SDC), 30 deg PMID:30377286
- CCT5 (chaperonin-containing T-complex subunit): null, heterozygous diploid, large-scale survey PMID:17604452
- STE50: null, haploid, large-scale survey, synthetic complete medium (SDC), 30 deg PMID:30377286; repressible, homozygous diploid, large-scale survey, under repressive conditions PMID:34764269
- CAALFM_C206750CA: null, haploid, large-scale survey, synthetic complete medium (SDC), 30 deg PMID:30377286
- VPS4: null, heterozygous diploid, classical genetics PMID:18814053; null, heterozygous diploid, classical genetics PMID:15590834; null, homozygous diploid, classical genetics PMID:18814053; 3 more
- JLP22: null, haploid, large-scale survey, synthetic complete medium (SDC), 30 deg PMID:30377286
- CAALFM_C108530WA: null, haploid, large-scale survey, synthetic complete medium (SDC), 30 deg PMID:30377286
- CAALFM_C202290CA: null, haploid, large-scale survey, synthetic complete medium (SDC), 30 deg PMID:30377286
- GPI13: null, heterozygous diploid, large-scale survey PMID:17604452
- CAALFM_C405820WA: null, heterozygous diploid, large-scale survey PMID:17604452
- CAALFM_C111940CA: null, haploid, large-scale survey, synthetic complete medium (SDC), 30 deg PMID:30377286
- DAL5: null, heterozygous diploid, large-scale survey PMID:17604452
- ZCF19: repressible, homozygous diploid, large-scale survey, under repressive conditions PMID:34764269; null, haploid, large-scale survey, synthetic complete medium (SDC), 30 deg PMID:30377286
- CAALFM_C501290CA: null, haploid, large-scale survey, synthetic complete medium (SDC), 30 deg PMID:30377286; null, heterozygous diploid, large-scale survey PMID:17604452
- CAALFM_C100530CA: null, haploid, large-scale survey, synthetic complete medium (SDC), 30 deg PMID:30377286
- ACE2: null, homozygous diploid, classical genetics, insertion mutant, independent BWP17 and SN152 deletion mutants also tested PMID:22359502; null, homozygous diploid, classical genetics PMID:16507592; null, haploid, large-scale survey, synthetic complete medium (SDC), 30 deg PMID:30377286; 1 more
- CAALFM_C503550WA: null, heterozygous diploid, large-scale survey PMID:17604452; null, haploid, large-scale survey, synthetic complete medium (SDC), 30 deg PMID:30377286; repressible, homozygous diploid, large-scale survey, under repressive conditions PMID:34764269
- CAALFM_C102900CA: repressible, homozygous diploid, large-scale survey, under repressive conditions PMID:34764269
- TRK1: null, heterozygous diploid, large-scale survey PMID:17604452; null, haploid, large-scale survey, synthetic complete medium (SDC), 30 deg PMID:30377286
- DPP2: null, haploid, large-scale survey, synthetic complete medium (SDC), 30 deg PMID:30377286; null, homozygous diploid, classical genetics PMID:40919816; null, heterozygous diploid, large-scale survey PMID:17604452
- CAALFM_C404930CA: null, haploid, large-scale survey, synthetic complete medium (SDC), 30 deg PMID:30377286
- CDC48: null, heterozygous diploid, large-scale survey PMID:17604452
- IRC5: null, heterozygous diploid, large-scale survey PMID:17604452; null, haploid, large-scale survey, synthetic complete medium (SDC), 30 deg PMID:30377286
- CAALFM_C400850CA: null, haploid, large-scale survey, synthetic complete medium (SDC), 30 deg PMID:30377286; null, heterozygous diploid, large-scale survey PMID:17604452; null, homozygous diploid, systematic mutation set PMID:20543849
- ALS3: null, haploid, large-scale survey, synthetic complete medium (SDC), 30 deg PMID:30377286
- ENA21: null, homozygous diploid, systematic mutation set PMID:20543849; null, haploid, large-scale survey, synthetic complete medium (SDC), 30 deg PMID:30377286
- SPC98: null, heterozygous diploid, large-scale survey PMID:17604452
- PHO80: null, haploid, large-scale survey, synthetic complete medium (SDC), 30 deg PMID:30377286; null, heterozygous diploid, large-scale survey PMID:17604452
- CAALFM_C502560CA: null, haploid, large-scale survey, synthetic complete medium (SDC), 30 deg PMID:30377286; repressible, homozygous diploid, large-scale survey, under repressive conditions PMID:34764269; null, heterozygous diploid, large-scale survey PMID:17604452
- CAALFM_C600710WA: null, heterozygous diploid, large-scale survey PMID:17604452; null, haploid, large-scale survey, synthetic complete medium (SDC), 30 deg PMID:30377286
- CDC37: repressible, homozygous diploid, large-scale survey, under repressive conditions PMID:34764269; null, heterozygous diploid, large-scale survey PMID:17604452
- CAALFM_C502410CA: null, haploid, large-scale survey, synthetic complete medium (SDC), 30 deg PMID:30377286
- CAALFM_C204450WA: null, haploid, large-scale survey, synthetic complete medium (SDC), 30 deg PMID:30377286
- CAALFM_C208910CA: null, heterozygous diploid, large-scale survey PMID:17604452; null, haploid, large-scale survey, synthetic complete medium (SDC), 30 deg PMID:30377286
- PPS1: null, homozygous diploid, classical genetics PMID:18708562; null, haploid, large-scale survey, synthetic complete medium (SDC), 30 deg PMID:30377286
- CAALFM_C702170CA: null, haploid, large-scale survey, synthetic complete medium (SDC), 30 deg PMID:30377286
- GET2: null, haploid, large-scale survey, synthetic complete medium (SDC), 30 deg PMID:30377286
- RFC4: null, heterozygous diploid, large-scale survey PMID:17604452
- YMC1: null, haploid, large-scale survey, synthetic complete medium (SDC), 30 deg PMID:30377286; null, heterozygous diploid, large-scale survey PMID:17604452
- KTR4: null, homozygous diploid, systematic mutation set PMID:20543849; null, homozygous diploid, classical genetics PMID:20164191; null, haploid, large-scale survey, synthetic complete medium (SDC), 30 deg PMID:30377286; 1 more
- CAALFM_CR07110CA: null, haploid, large-scale survey, synthetic complete medium (SDC), 30 deg PMID:30377286
- CAALFM_C202790CA: null, heterozygous diploid, large-scale survey PMID:17604452
- ATG12: null, haploid, large-scale survey, synthetic complete medium (SDC), 30 deg PMID:30377286; null, heterozygous diploid, large-scale survey PMID:17604452
- CAALFM_C200490WA: null, heterozygous diploid, large-scale survey PMID:17604452; null, haploid, large-scale survey, synthetic complete medium (SDC), 30 deg PMID:30377286
- BRO1: null, homozygous diploid, classical genetics PMID:15590834; null, heterozygous diploid, classical genetics PMID:15590834; null, homozygous diploid, classical genetics PMID:15371534; 1 more
- CAALFM_C209630CA: null, haploid, large-scale survey, synthetic complete medium (SDC), 30 deg PMID:30377286
- SIR2: overexpression, aneuploid, classical genetics PMID:18691183; null, heterozygous diploid, classical genetics PMID:18691183; null, haploid, large-scale survey, synthetic complete medium (SDC), 30 deg PMID:30377286; 2 more
- CAALFM_C204700CA: null, homozygous diploid, classical genetics PMID:23572557; null, haploid, large-scale survey, synthetic complete medium (SDC), 30 deg PMID:30377286
- CAALFM_C302710WA: null, haploid, large-scale survey, synthetic complete medium (SDC), 30 deg PMID:30377286
- NRG2: null, heterozygous diploid, classical genetics, heterozygous deletion PMID:12773383; null, heterozygous diploid, classical genetics, heterozygous transposon insertion PMID:12773383
- CAALFM_C201040WA: null, haploid, large-scale survey, synthetic complete medium (SDC), 30 deg PMID:30377286
- DUR35 (Dur35p): null, homozygous diploid, systematic mutation set PMID:20543849; null, haploid, large-scale survey, synthetic complete medium (SDC), 30 deg PMID:30377286; null, heterozygous diploid, large-scale survey PMID:17604452
- GEF2: null, heterozygous diploid, large-scale survey PMID:17604452; null, haploid, large-scale survey, synthetic complete medium (SDC), 30 deg PMID:30377286
- CAALFM_C209710CA (uncharacterized protein): null, heterozygous diploid, large-scale survey PMID:17604452; null, haploid, large-scale survey, synthetic complete medium (SDC), 30 deg PMID:30377286
- BIR1: repressible, homozygous diploid, large-scale survey, under repressive conditions PMID:34764269; null, homozygous diploid, classical genetics PMID:34197920
- ASF1 (nucleosome assembly factor): null, heterozygous diploid, large-scale survey PMID:17604452
- CAALFM_C406470WA: null, haploid, large-scale survey, synthetic complete medium (SDC), 30 deg PMID:30377286
- C1_12860C_A: null, homozygous diploid, systematic mutation set PMID:20543849; null, heterozygous diploid, large-scale survey PMID:17604452; null, haploid, large-scale survey, synthetic complete medium (SDC), 30 deg PMID:30377286
- VMA6: null, homozygous diploid, classical genetics PMID:29522815
- DOM34: repressible, homozygous diploid, large-scale survey, under repressive conditions PMID:34764269; null, homozygous diploid, classical genetics PMID:27768707; null, haploid, large-scale survey, synthetic complete medium (SDC), 30 deg PMID:30377286
- ERG26: repressible, homozygous diploid, large-scale survey, under repressive conditions PMID:34764269; null, homozygous diploid, classical genetics PMID:36475771; null, heterozygous diploid, large-scale survey PMID:17604452
- CAALFM_C200060CA (uncharacterized protein): null, haploid, large-scale survey, synthetic complete medium (SDC), 30 deg PMID:30377286
- CAALFM_C601980CA: null, heterozygous diploid, large-scale survey PMID:17604452
- SPO75: null, haploid, large-scale survey, synthetic complete medium (SDC), 30 deg PMID:30377286; null, heterozygous diploid, large-scale survey PMID:17604452
- RPS1: null, heterozygous diploid, large-scale survey PMID:17604452
- CAALFM_C200560WA (uncharacterized protein): null, haploid, large-scale survey, synthetic complete medium (SDC), 30 deg PMID:30377286
- CAT8: null, haploid, large-scale survey, synthetic complete medium (SDC), 30 deg PMID:30377286; null, homozygous diploid, classical genetics PMID:22073120; null, heterozygous diploid, large-scale survey PMID:17604452; 2 more
- SDA1 (Sda1p): null, heterozygous diploid, large-scale survey PMID:17604452
- CAALFM_C300620CA: null, haploid, large-scale survey, synthetic complete medium (SDC), 30 deg PMID:30377286
- CAALFM_C505180WA: null, haploid, large-scale survey, synthetic complete medium (SDC), 30 deg PMID:30377286; null, homozygous diploid, systematic mutation set PMID:20543849
- SAP98: null, haploid, large-scale survey, synthetic complete medium (SDC), 30 deg PMID:30377286; null, homozygous diploid, systematic mutation set PMID:20543849
- CAALFM_C401220CA: null, homozygous diploid, systematic mutation set PMID:14663094; null, haploid, large-scale survey, synthetic complete medium (SDC), 30 deg PMID:30377286; null, heterozygous diploid, large-scale survey PMID:17604452
- PMT6: null, homozygous diploid, classical genetics PMID:10809683; null, haploid, large-scale survey, synthetic complete medium (SDC), 30 deg PMID:30377286; null, heterozygous diploid, large-scale survey PMID:17604452; 1 more
- ACU1: null, haploid, large-scale survey, synthetic complete medium (SDC), 30 deg PMID:30377286; null, heterozygous diploid, large-scale survey PMID:17604452
- CAALFM_C603260WA: null, haploid, large-scale survey, synthetic complete medium (SDC), 30 deg PMID:30377286
- CAALFM_CR04110WA: null, heterozygous diploid, large-scale survey PMID:17604452
- ECM38: null, heterozygous diploid, large-scale survey PMID:17604452; null, haploid, large-scale survey, synthetic complete medium (SDC), 30 deg PMID:30377286
- BRN1: null, heterozygous diploid, large-scale survey PMID:17604452
- VPH2: repressible, homozygous diploid, large-scale survey, under repressive conditions PMID:34764269; null, homozygous diploid, classical genetics PMID:29522815
- HGT3: null, heterozygous diploid, large-scale survey PMID:17604452; null, haploid, large-scale survey, synthetic complete medium (SDC), 30 deg PMID:30377286
- CAALFM_C403050CA: null, haploid, large-scale survey, synthetic complete medium (SDC), 30 deg PMID:30377286; null, homozygous diploid, systematic mutation set PMID:20543849
- ZRT2: null, homozygous diploid, classical genetics, medium supplemented with zinc PMID:29727465; null, heterozygous diploid, large-scale survey PMID:17604452
- MUD2: repressible, heterozygous diploid, large-scale survey PMID:38980041
- PHO91: null, haploid, large-scale survey, synthetic complete medium (SDC), 30 deg PMID:30377286
- CAALFM_C103400WA: null, haploid, large-scale survey, synthetic complete medium (SDC), 30 deg PMID:30377286
- CAALFM_C703590CA: null, haploid, large-scale survey, synthetic complete medium (SDC), 30 deg PMID:30377286; repressible, homozygous diploid, large-scale survey, under repressive conditions PMID:34764269; null, heterozygous diploid, large-scale survey PMID:17604452
- CAALFM_C301620WA: null, haploid, large-scale survey, synthetic complete medium (SDC), 30 deg PMID:30377286
- POP3 (Pop3p): null, heterozygous diploid, large-scale survey PMID:17604452; null, haploid, large-scale survey, synthetic complete medium (SDC), 30 deg PMID:30377286
- FTH2: null, haploid, large-scale survey, synthetic complete medium (SDC), 30 deg PMID:30377286; null, heterozygous diploid, large-scale survey PMID:17604452; null, homozygous diploid, classical genetics PMID:33862618
- CAALFM_C501190WA: null, homozygous diploid, systematic mutation set PMID:14663094; null, heterozygous diploid, large-scale survey PMID:17604452; null, haploid, large-scale survey, synthetic complete medium (SDC), 30 deg PMID:30377286
- RAD54: null, homozygous diploid, classical genetics PMID:21951709; null, haploid, large-scale survey, synthetic complete medium (SDC), 30 deg PMID:30377286; null, heterozygous diploid, large-scale survey PMID:17604452
- ARF1: repressible, homozygous diploid, large-scale survey, under repressive conditions PMID:34764269; null, haploid, large-scale survey, synthetic complete medium (SDC), 30 deg PMID:30377286; null, homozygous diploid, classical genetics PMID:28192532
- CAALFM_C301720CA: null, heterozygous diploid, large-scale survey PMID:17604452
- BMT9 (Bmt9p): null, haploid, large-scale survey, synthetic complete medium (SDC), 30 deg PMID:30377286; null, homozygous diploid, classical genetics, rich medium, wild-type growth rate PMID:18234669
- GPI15: repressible, homozygous diploid, large-scale survey, under repressive conditions PMID:34764269
- CAALFM_C307670WA (uncharacterized protein): null, homozygous diploid, systematic mutation set PMID:20543849; null, haploid, large-scale survey, synthetic complete medium (SDC), 30 deg PMID:30377286
- CAALFM_C304790WA: null, haploid, large-scale survey, synthetic complete medium (SDC), 30 deg PMID:30377286; null, homozygous diploid, systematic mutation set PMID:20543849; null, heterozygous diploid, large-scale survey PMID:17604452
- CAALFM_C401560CA: null, haploid, large-scale survey, synthetic complete medium (SDC), 30 deg PMID:30377286
- CAALFM_C601210WA: null, haploid, large-scale survey, synthetic complete medium (SDC), 30 deg PMID:30377286
- IST1: null, haploid, large-scale survey, synthetic complete medium (SDC), 30 deg PMID:30377286
- CAALFM_C307630CA: repressible, homozygous diploid, large-scale survey, under repressive conditions PMID:34764269; null, haploid, large-scale survey, synthetic complete medium (SDC), 30 deg PMID:30377286
- CAALFM_C406170CA: null, heterozygous diploid, large-scale survey PMID:17604452; null, haploid, large-scale survey, synthetic complete medium (SDC), 30 deg PMID:30377286
- CAALFM_C405390WA: null, haploid, large-scale survey, synthetic complete medium (SDC), 30 deg PMID:30377286
- ALS9: null, homozygous diploid, classical genetics PMID:17600078; repressible, homozygous diploid, large-scale survey, under repressive conditions PMID:34764269
- CAALFM_CR01710WA: null, haploid, large-scale survey, synthetic complete medium (SDC), 30 deg PMID:30377286
- CAALFM_C208160CA: null, haploid, large-scale survey, synthetic complete medium (SDC), 30 deg PMID:30377286
- TEM1: null, heterozygous diploid, large-scale survey PMID:17604452
- CAALFM_CR00220WA: null, heterozygous diploid, large-scale survey PMID:17604452; null, haploid, large-scale survey, synthetic complete medium (SDC), 30 deg PMID:30377286
- CAALFM_C111670WA: null, haploid, large-scale survey, synthetic complete medium (SDC), 30 deg PMID:30377286; null, heterozygous diploid, large-scale survey PMID:17604452
- CTA26: null, homozygous diploid, classical genetics PMID:38048294
- CAALFM_C304170WA: null, haploid, large-scale survey, synthetic complete medium (SDC), 30 deg PMID:30377286
- HGT9: null, heterozygous diploid, large-scale survey PMID:17604452; null, haploid, large-scale survey, synthetic complete medium (SDC), 30 deg PMID:30377286
- SEC18 (AAA family ATPase): null, heterozygous diploid, large-scale survey PMID:17604452
- CAALFM_C601880WA: null, haploid, large-scale survey, synthetic complete medium (SDC), 30 deg PMID:30377286
- FMA1: null, haploid, large-scale survey, synthetic complete medium (SDC), 30 deg PMID:30377286
- OCA1: null, homozygous diploid, classical genetics PMID:18708562; null, homozygous diploid, systematic mutation set PMID:14663094; null, haploid, large-scale survey, synthetic complete medium (SDC), 30 deg PMID:30377286
- CAALFM_C202140CA: null, haploid, large-scale survey, synthetic complete medium (SDC), 30 deg PMID:30377286
- CAALFM_CR03110WA: null, heterozygous diploid, large-scale survey PMID:17604452
- COI1: null, haploid, large-scale survey, synthetic complete medium (SDC), 30 deg PMID:30377286
- ORC4: null, heterozygous diploid, large-scale survey PMID:17604452
- CAALFM_C401300WA (Nem1-Spo7 phosphatase catalytic subunit): null, haploid, large-scale survey, synthetic complete medium (SDC), 30 deg PMID:30377286; null, heterozygous diploid, large-scale survey PMID:17604452
- SAC3: null, heterozygous diploid, large-scale survey PMID:17604452
- SMC4 (condensin subunit): null, heterozygous diploid, large-scale survey PMID:17604452
- SCW4: null, haploid, large-scale survey, synthetic complete medium (SDC), 30 deg PMID:30377286; null, heterozygous diploid, large-scale survey PMID:17604452; null, homozygous diploid, systematic mutation set PMID:20543849
- CAALFM_C600360CA: null, heterozygous diploid, large-scale survey PMID:17604452; null, haploid, large-scale survey, synthetic complete medium (SDC), 30 deg PMID:30377286
- OFD1: null, homozygous diploid, classical genetics PMID:24237696; null, haploid, large-scale survey, synthetic complete medium (SDC), 30 deg PMID:30377286
- PMS1: null, haploid, large-scale survey, synthetic complete medium (SDC), 30 deg PMID:30377286; null, homozygous diploid, classical genetics PMID:17965250
- CAALFM_C406860CA: null, haploid, large-scale survey, synthetic complete medium (SDC), 30 deg PMID:30377286
- CDC6: null, heterozygous diploid, large-scale survey PMID:17604452
- FRP2: null, heterozygous diploid, large-scale survey PMID:17604452; null, homozygous diploid, systematic mutation set PMID:20543849; null, haploid, large-scale survey, synthetic complete medium (SDC), 30 deg PMID:30377286
- IMG2: repressible, homozygous diploid, large-scale survey, under repressive conditions PMID:34764269
- ECM331: null, haploid, large-scale survey, synthetic complete medium (SDC), 30 deg PMID:30377286; null, heterozygous diploid, large-scale survey PMID:17604452; null, homozygous diploid, classical genetics PMID:18765290
- CAALFM_C209240CA: null, haploid, large-scale survey, synthetic complete medium (SDC), 30 deg PMID:30377286
- USO5 (Uso5p): repressible, homozygous diploid, large-scale survey, under repressive conditions PMID:34764269; null, homozygous diploid, classical genetics PMID:26024903
- PSY2: null, haploid, large-scale survey, synthetic complete medium (SDC), 30 deg PMID:30377286; null, homozygous diploid, classical genetics PMID:21890819
- GCD11: null, heterozygous diploid, large-scale survey PMID:17604452
- CAALFM_C301280WA: null, heterozygous diploid, large-scale survey PMID:17604452; null, haploid, large-scale survey, synthetic complete medium (SDC), 30 deg PMID:30377286
- CAALFM_C113720WA: null, haploid, large-scale survey, synthetic complete medium (SDC), 30 deg PMID:30377286
- VRP1: null, haploid, large-scale survey, synthetic complete medium (SDC), 30 deg PMID:30377286; null, homozygous diploid, classical genetics PMID:20656786; null, heterozygous diploid, large-scale survey PMID:17604452
- MCM6: null, heterozygous diploid, large-scale survey PMID:17604452
- SAP1: null, heterozygous diploid, large-scale survey PMID:17604452; null, haploid, large-scale survey, synthetic complete medium (SDC), 30 deg PMID:30377286; null, homozygous diploid, classical genetics PMID:9284116; 2 more
- CAALFM_C601080CA: null, haploid, large-scale survey, synthetic complete medium (SDC), 30 deg PMID:30377286
- ARG11: null, haploid, large-scale survey, synthetic complete medium (SDC), 30 deg PMID:30377286
- PRX1: null, heterozygous diploid, large-scale survey PMID:17604452; null, haploid, large-scale survey, synthetic complete medium (SDC), 30 deg PMID:30377286; repressible, homozygous diploid, large-scale survey, under repressive conditions PMID:34764269; 1 more
